Disease: typical adult-onset autosomal dominant demyelinating leukodystrophy
Species: Rattus norvegicus
Database: Alliance of Genome Resources disease annotations
Description: An adult onset demyelinating leukodystrophy characterized by autonomic abnormalities, pyramidal and cerebellar dysfunction, and symmetric demyelination of the CNS, presenting in the fourth or fifth decade of life, and that has material basis in a heterozygous tandem genomic duplication on chromosome 5q23 that results in an extra copy of the lamin B1 gene (LMNB1), but also alters regulatory sequences that affect expression of other genes.
Identifier: DOID:0060785
Synonyms: ADLD; adult-onset autosomal dominant demyelinating leukodystrophy; adult-onset autosomal dominant leukodystrophy; adult-onset leukodystrophy; autosomal-dominant or late-onset type Pelizaeus-Merzbacher disease; multiple sclerosis-like disorder
Parent terms: is a autosomal dominant disease; is a adult onset demyelinating leukodystrophy
Evidence codes: IEA electronic annotation

Associated genes (1):
- Lmnb1 (lamin B1): implicated via orthology, IEA based on LMNB1 (Hsa), Lmnb1 (Mmu)
